GO term: negative regulation of myeloid progenitor cell differentiation
Species: Mus musculus
Database: Gene Ontology annotations
Description: Any process that stops, prevents or reduces the frequency, rate or extent of myeloid progenitor cell differentiation.
Identifier: GO:1905454
Synonyms: down regulation of myeloid progenitor cell differentiation; down-regulation of myeloid progenitor cell differentiation; downregulation of myeloid progenitor cell differentiation
Parent terms: is a negative regulation of hematopoietic progenitor cell differentiation; is a regulation of myeloid progenitor cell differentiation
Regulates: negatively regulates myeloid progenitor cell differentiation
Aspect: biological process
Evidence codes: IBA biological aspect of ancestor; IEA electronic annotation; ISO sequence orthology; ISS sequence or structural similarity

Genes annotated directly (1):
- Dpf2 (double PHD fingers 2): involved in, ISS; IBA; IEA; ISO
